# immunodeficiency 23

Organism: Homo sapiens
Source: Rat Genome Database disease ontology annotations
Evidence codes: IAGP association of genotype and phenotype

A combined T cell and B cells immunodeficiency characterized by marked atopy and autoimmunity caused by increased T(H)2 and T(H)17 cytokine production by CD4(+) T cells, T-cell lymphopenia, reduced memory B-cell numbers, recurrent respiratory and skin infections beginning in early childhood, increased serum IgE, and variable developmental delay or intellectual impairment that has material basis in homozygous or compound heterozygous mutation in the PGM3 gene on chromosome 6q14.1.

Genes annotated directly (1):
- PGM3 (phosphoglucomutase 3): IAGP from ClinVar; IAGP from OMIM; IAGP from ClinVar PMID:16199547; 5 more

Identifier: DOID:0111953
Synonyms: CID due to PGM3 deficiency; combined immunodeficiency due to PGM3 deficiency; IMD23; Immunodeficiency-Vasculitis-Myoclonus Syndrome; immunodeficiency with hyper IgE and cognitive impairment; IVMS
Parent terms: is a autosomal recessive disease; is a combined T cell and B cell immunodeficiency
